negative regulation of cellular extravasation
Mus musculus, Gene Ontology annotations

Any process that stops, prevents, or reduces the frequency, rate, or extent of cellular extravasation.

Identifier: GO:0002692
Synonyms: down regulation of cellular extravasation; down-regulation of cellular extravasation; downregulation of cellular extravasation
Parent terms: is a negative regulation of leukocyte migration; is a regulation of cellular extravasation
Regulates: negatively regulates cellular extravasation
Child terms with annotated genes: negative regulation of leukocyte tethering or rolling (6); negative regulation of T cell extravasation (1); negative regulation of eosinophil extravasation (1); negative regulation of monocyte extravasation (1)
Aspect: biological process
Evidence codes: IEA electronic annotation; IGI genetic interaction; IMP mutant phenotype

Genes annotated directly (3):
- Abr (active BCR-related gene): involved in, IMP PMID:23152932; IEA
- Bcr (BCR activator of RhoGEF and GTPase): involved in, IMP PMID:23152932; IEA
- Il27ra (interleukin 27 receptor, alpha): involved in, IGI with Ldlr (happens during artery morphogenesis; occurs in myeloid cell) PMID:22927332

Further genes annotated to more specific terms (8):
Ccl21a, Ccl21b, Ccl25, Ccl28, Cxcl12, Plcb1, Ptger4, Sell
